microRNA set: FLNB
Species: Homo sapiens
Database: miEAA, miRTarBase mature

microRNAs (9):
- hsa-let-7c-5p
- hsa-miR-1-3p
- hsa-miR-155-5p
- hsa-miR-218-5p
- hsa-miR-484
- hsa-miR-485-3p
- hsa-miR-9-5p
- hsa-miR-92a-3p
- hsa-miR-92b-3p
